glomerular filtration
Homo sapiens, Gene Ontology annotations

The process in which plasma is filtered through the glomerular membrane which consists of capillary endothelial cells, the basement membrane, and epithelial cells. The glomerular filtrate is the same as plasma except it has no significant amount of protein.

Identifier: GO:0003094
Parent terms: is a renal filtration
Aspect: biological process
Evidence codes: IBA biological aspect of ancestor; IEA electronic annotation; IEP expression pattern; IMP mutant phenotype; ISS sequence or structural similarity; TAS traceable author statement

Genes annotated directly (16):
- CD34 (CD34 molecule): involved in, IEP PMID:20354148
- EDN1 (endothelin 1): involved in, IEA
- EDNRA (endothelin receptor type A): involved in, IEA
- IGHA1 (immunoglobulin heavy constant alpha 1): involved in, IMP PMID:23398317; IEA
- IGHA2 (immunoglobulin heavy constant alpha 2 (A2m marker)): involved in, IMP PMID:23398317; IEA
- IGKV3-20 (immunoglobulin kappa variable 3-20): involved in, IMP PMID:23398317
- JCHAIN (joining chain of multimeric IgA and IgM): involved in, IMP PMID:23398317
- KIRREL1 (kirre like nephrin family adhesion molecule 1): involved in, IMP PMID:31472902
- MCAM (melanoma cell adhesion molecule): involved in, IEP PMID:20354148
- MYO1E (myosin IE): involved in, ISS; IEA
- NPHS2 (NPHS2 stomatin family member, podocin): involved in, TAS PMID:10742096
- SULF1 (sulfatase 1): involved in, ISS; IEA
- SULF2 (sulfatase 2): involved in, ISS; IEA
- TBC1D8B (TBC1 domain family member 8B): involved in, IMP PMID:30661770; IBA; IEA
- TMEM63C (transmembrane protein 63C): involved in, ISS
- XPNPEP3 (X-prolyl aminopeptidase 3): acts upstream of or within, IMP PMID:20179356
